Organism: Mus musculus
Source: miEAA, miRPathDB GO Biological process mature

microRNAs (4):
mmu-miR-16-5p mmu-miR-222-3p mmu-miR-206-3p mmu-miR-1a-3p

microRNA set: cell aging
